Set: activation of MAPKK activity
Species: Danio rerio
Database: FishEnrichr library Phenotype GeneRIF
Set type: genes linked to the term through PubMed papers that mention both

Genes (12):
araf dvl2 exoc5 gadd45aa lef1 lurap1 mapk1 mapk3 nfe2l2a nlk2 nqo1 prmt6
